Compound: BW-A1433
Species: Homo sapiens
Database: Probes & Drugs

Targets (4):
- ADORA1 (adenosine A1 receptor): biochemical pActivity 7.82; cellular pActivity 6.85
- ADORA2A (adenosine A2a receptor): biochemical pActivity 6.1; cellular pActivity 6.72
- ADORA2B (adenosine A2b receptor): antagonist; biochemical pActivity 7.3; cellular pActivity 7.22
- ADORA3 (adenosine A3 receptor): antagonist; biochemical pActivity 7.3; cellular pActivity 7.52
